Organism: Homo sapiens
Source: MSigDB 2026.2.Hs, WikiPathways

Members (13):
FOXO1 SMAD9 BCL2L11 SMAD1 SMAD5 SFRP1 LEFTY2 DCN WNT4 SST DKK1 BMP2 CTNNB1

Gene list: WP_BMP2_WNT4_FOXO1_PATHWAY_IN_PRIMARY_ENDOMETRIAL_STROMAL_CELL_DIFFERENTIATION
BMP2 WNT4 FOXO1 pathway in primary endometrial stromal cell differentiation
Exact source: WP3876
